negative regulation of cell size
Mus musculus, Gene Ontology annotations

Any process that reduces cell size.

Identifier: GO:0045792
Synonyms: down regulation of cell size; down-regulation of cell size; downregulation of cell size
Parent terms: is a regulation of cell size
Aspect: biological process
Evidence codes: IDA direct assay; IEA electronic annotation; IGI genetic interaction; IMP mutant phenotype; ISO sequence orthology

Genes annotated directly (13):
- Akt1s1 (AKT1 substrate 1): involved in, IEA; ISO
- Tsc2 (TSC complex subunit 2): acts upstream of or within, ISO PMID:16286931
- Deptor (DEP domain containing MTOR-interacting protein): involved in, ISO
- C1qtnf9 (C1q and tumor necrosis factor related protein 9): acts upstream of or within, IDA (occurs in adipocyte) PMID:23842676
- Tsc1 (TSC complex subunit 1): acts upstream of or within, IGI with Mtor PMID:15185396; IMP PMID:15664737; IGI with Mtor PMID:16286931; IMP PMID:16286931; 1 more
- Cfl1 (cofilin 1, non-muscle): acts upstream of or within, ISO PMID:16286931
- Mfn2 (mitofusin 2): involved in, ISO
- Akt1 (Akt serine/threonine kinase 1): acts upstream of or within, ISO PMID:16286931
- Cav3 (caveolin 3): involved in, IEA; ISO
- Mtor (mechanistic target of rapamycin kinase): acts upstream of or within, IGI with Tsc1 PMID:15185396; IGI with Tsc1 PMID:16286931; ISO PMID:16286931 | involved in, IEA
- Rhoa (ras homolog family member A): involved in, IEA; ISO
- Ucn (urocortin): involved in, ISO; IEA
- Pten (phosphatase and tensin homolog): involved in, IMP PMID:21411674
